Organism: Rattus norvegicus
Source: miEAA, miRWalk GO mature

microRNAs (3):
- rno-miR-125a-3p
- rno-miR-125a-5p
- rno-miR-455-5p

microRNA set: GO0033344 cholesterol efflux
